# myd88-dependent toll-like receptor signaling pathway

Organism: Homo sapiens
Source: Harmonizome dataset GO Biological Process Annotations
Set type: biological process
Association: gene-biological process associations from curated gene annotations
Measurement: association by literature curation

Any series of molecular signals generated as a consequence of binding to a toll-like receptor where the MyD88 adaptor molecule mediates transduction of the signal. Toll-like receptors directly bind pattern motifs from a variety of microbial sources to initiate innate immune response. (Gene Ontology, GO_0002755)

Genes (80):
MAPK3 MAP2K3 TAB2 IRAK1 ELK1 MAPKAPK3 JUN TLR2 NFKB1 MAP3K7 PELI2 MAPK7 TAB1 MAPK11 TIRAP MAPKAPK2 RIPK2 RPS27A TNIP1 MEF2A UBA52 MAPK1 IRAK4 DUSP4 NOD1
RPS6KA2 MAP2K7 TLR6 PPP2R5D TAB3 MAP2K2 TLR8 NFKBIB BTK IKBKG RELA MAP2K1 NFKBIA RPS6KA5 DUSP7 FOS MAP2K6 DUSP6 PELI1 ATF1 HSPD1 CDK1 MEF2C TLR4 MYD88
UBE2N IKBKB LY96 UBC RPS6KA1 CD14 MAPK14 TLR7 REG3G CREB1 MAPK10 NOD2 TRAF6 DUSP3 IRAK2 TLR9 TLR5 CD36 IRAK3 UBB NFKB2 TLR1 MAP2K4 MAPK9 TLR10
CHUK MAPK8 ATF2 MAP3K1 RPS6KA3

Link: http://amigo.geneontology.org/amigo/term/GO:0002755
